# GOBP_MATERNAL_PLACENTA_DEVELOPMENT

Organism: Mus musculus
Source: MSigDB 2026.2.Mm, GO biological process

maternal placenta development

Members (44):
- Ndp (Norrie disease (pseudoglioma) (human))
- Vdr (vitamin D (1,25-dihydroxyvitamin D3) receptor)
- Ash1l (ASH1 like histone lysine methyltransferase)
- Tppp3 (tubulin polymerization-promoting protein family member 3)
- Mapk3 (mitogen-activated protein kinase 3)
- Bsg (basigin)
- Dcaf13 (DDB1 and CUL4 associated factor 13)
- Dedd (death effector domain-containing)
- Stox2 (storkhead box 2)
- Epor (erythropoietin receptor)
- Stc1 (stanniocalcin 1)
- Ptgis (prostaglandin I2 (prostacyclin) synthase)
- Bmpr2 (bone morphogenetic protein receptor type 2)
- Tmed2 (transmembrane p24 trafficking protein 2)
- Ldoc1 (regulator of NFKB signaling)
- Ptgs2 (prostaglandin-endoperoxide synthase 2)
- Ghsr (growth hormone secretagogue receptor)
- Gm28040
- Prdx3 (peroxiredoxin 3)
- Cited2 (Cbp/p300-interacting transactivator, with Glu/Asp-rich carboxy-terminal domain, 2)
- Lif (leukemia inhibitory factor)
- Prnp (prion protein)
- Nr2f2 (nuclear receptor subfamily 2, group F, member 2)
- Akt1 (Akt serine/threonine kinase 1)
- Pla2g4a (phospholipase A2, group IVA (cytosolic, calcium-dependent))
- Ppard (peroxisome proliferator activator receptor delta)
- Dazap1 (DAZ associated protein 1)
- Parp2 (poly (ADP-ribose) polymerase family, member 2)
- Ghrl (ghrelin)
- Prdm1 (PR domain containing 1, with ZNF domain)
- Cdh1 (cadherin 1)
- Ptn (pleiotrophin)
- Rxrb (retinoid X receptor beta)
- Il11ra1 (interleukin 11 receptor subunit alpha 1)
- Mapk1 (mitogen-activated protein kinase 1)
- Ctsl (cathepsin L)
- Junb (jun B proto-oncogene, AP-1 transcription factor subunit)
- Ctsb (cathepsin B)
- Rxra (retinoid X receptor alpha)
- Ndrg3 (N-myc downstream regulated gene 3)
- Stc2 (stanniocalcin 2)
- Tcf23 (transcription factor 23)
- Nodal (nodal growth differentiation factor)
- Parp1 (poly (ADP-ribose) polymerase family, member 1)

Exact source: GO:0001893
